Organism: Xenopus tropicalis
Source: Gene Ontology annotations
Aspect: biological process
Evidence codes: ISS sequence or structural similarity

Genes annotated directly (1):
- nudt17 (nudix hydrolase 17): acts upstream of or within, ISS

Further genes annotated to more specific terms (10):
- patl2 (protein associated with topoisomerase II homolog 2)
- dcp1a
- dxo
- dcp1b
- dcps
- dcp2
- edc4
- edc3
- patl1 (protein associated with topoisomerase II homolog 1)
- lsm1 (LSM1 homolog, mRNA degradation associated)

GO term: RNA decapping
Cleavage of the 5'-cap of an RNA.
Identifier: GO:0110154
Parent terms: is a RNA metabolic process
Child terms with annotated genes: NAD-cap decapping (1); mRNA methylguanosine-cap decapping (9)
